Gene list: Generalized Aminoaciduria
Species: Homo sapiens
Database: Harmonizome dataset DisGeNET Gene-Phenotype Associations
Description: An increased concentration of all types of amino acid in the urine. (Human Phenotype Ontology, HP_0002909)
Link: https://www.disgenet.org/browser/0/1/0/C1847868
Set type: phenotype
Association: gene-phenotype associations curated from genetic association studies
Measurement: genetic association by data aggregation from genome-wide association and other genetic association studies

Genes (11):
CTNS, CYP27B1, CYP2R1, DGUOK, ETFA, ETFB, ETFDH, FAH, NGLY1, SLC2A2, SLC34A1
